intermediate filament organization
Macaca mulatta, Gene Ontology annotations

Control of the spatial distribution of intermediate filaments; includes organizing filaments into meshworks, bundles, or other structures, as by cross-linking.

Identifier: GO:0045109
Synonyms: intermediate filament organisation
Parent terms: is a intermediate filament cytoskeleton organization; is a supramolecular fiber organization
Child terms with annotated genes: intermediate filament bundle assembly (6)
Aspect: biological process
Evidence codes: IBA biological aspect of ancestor; IEA electronic annotation

Genes annotated directly (1):
- GFAP (glial fibrillary acidic protein): involved in, IEA; IBA

Genes annotated directly: involved in, IBA (46):
- AGFG1 (ArfGAP with FG repeats 1)
- AGFG2 (ArfGAP with FG repeats 2)
- INA (internexin neuronal intermediate filament protein alpha)
- KRT1 (keratin 1)
- KRT10 (keratin 10)
- KRT12 (keratin 12)
- KRT13 (keratin 13)
- KRT16 (keratin 16)
- KRT19 (keratin 19)
- KRT2 (keratin 2)
- KRT23 (keratin 23)
- KRT24 (keratin 24)
- KRT25 (keratin 25)
- KRT26 (keratin 26)
- KRT27 (keratin 27)
- KRT28 (keratin 28)
- KRT3 (keratin 3)
- KRT32 (keratin 32)
- KRT33A (keratin 33A)
- KRT35 (keratin 35)
- KRT36 (keratin 36)
- KRT37 (keratin 37)
- KRT39 (keratin 39)
- KRT4 (keratin 4)
- KRT40 (keratin 40)
- KRT7 (keratin 7)
- KRT73 (keratin 73)
- KRT74 (keratin 74)
- KRT75 (keratin 75)
- KRT76 (keratin 76)
- KRT78 (keratin 78)
- KRT79 (keratin 79)
- KRT80 (keratin 80)
- KRT82 (keratin 82)
- KRT84 (keratin 84)
- KRT85 (keratin 85)
- KRT86 (keratin 86)
- LOC100424162 (keratin, type II cytoskeletal 6C)
- LOC697511 (keratin, type II cuticular Hb1)
- LOC705939 (keratin, type I cuticular Ha3-II)
- LOC706063 (keratin, type I cuticular Ha4)
- LOC706173 (keratin, type I cuticular Ha1)
- LOC706390 (keratin, type I cuticular Ha8)
- LOC718942 (keratin, type II cytoskeletal 6A)
- LOC718983 (keratin, type II cytoskeletal 1b)
- PRPH (peripherin)

Genes annotated directly: involved in, IBA; IEA (7):
BFSP2, DES, KRT20, KRT71, KRT9, TCHH, VIM

Genes annotated directly: involved in, IEA (6):
BFSP1, DNAJB6, DSP, MTM1, NEFL, PLEC

Further genes annotated to more specific terms (5):
- BBLN (bublin coiled coil protein)
- NEFH (neurofilament heavy chain)
- NEFM (neurofilament medium chain)
- PKP1 (plakophilin 1)
- PKP2 (plakophilin 2)
